Set: LINC02457
Species: Homo sapiens
Database: Enrichr library lncHUB lncRNA Co-Expression
Set type: genes whose expression correlates most with the named gene across public RNA-seq samples
Resource: https://amp.pharm.mssm.edu/lnchub/

Genes (100):
SELL, UBASH3B, SATB1, COL24A1, HEMGN, WASF2, FUT7, IKZF1, DNTT, HTR1F, PABPN1L, FAM229A, AGO4, SLFNL1, PAN3, ARID1B, PHIP, ETV6, DOCK8, KCNA3, INPP5D, UBA7, OR2L2, TTLL8, SLC35G6,
CIMAP1A, RUNX1, SCML2, TNRC6B, TTC24, MAN1A1, JAK3, ADGRE2, RAB37, FLT3, CIITA, WDFY2, VPREB1, CCNL1, ZNF70, MIS18BP1, SLFN14, CRAMP1, HBD, DENND3, CNTRL, TSSK4, TSSK3, EBLN2, BCL11A,
TGFBRAP1, C11orf21, PIK3CG, SCAI, ALAS2, RUNX2, EPB42, OGT, MDM4, ANKRD44, OR2AK2, LINGO3, GABRR2, MED13L, SPDYE2B, CRLF2, ATAD5, CEP152, KMT2D, ANKRD28, BTBD18, GLIPR1, NFKBID, ATG16L2, TUT4,
RCSD1, SYNE3, SDK2, SPDYE8, OR2L3, SUMO4, P2RY8, RASGRP2, SPDYE6, OR2L5, KMT2A, SPDYE2, MPHOSPH9, TEX52, ITGA4, SLC12A6, MYCBP2, SPDYE9, ZGRF1, CDK6, CCDC200, PRKCB, STARD9, IRGM, CD69
